TG(18:4(6Z,9Z,12Z,15Z)/14:1(9Z)/22:5(7Z,10Z,13Z,16Z,19Z))
Homo sapiens, Harmonizome dataset HMDB Metabolites of Enzymes

Link: http://www.hmdb.ca/metabolites/HMDB55402
Set type: metabolite
Association: protein-metabolite associations by manual literature curation
Measurement: association by literature curation

Genes (34):
APOA1 APOA4 APOA5 APOB APOC3 APOE CD36 CEL CES1 CETP CPT1A CPT1B CPT2 DGAT1 DGAT2 LIPA LIPC LIPE LIPF LIPG LPL MGLL MOGAT1 MOGAT2 MOGAT3
MTTP P4HB PLB1 PNLIP PNLIPRP1 PNLIPRP2 PNPLA3 PNPLA4 SLC27A1
